TG(24:1(15Z)/18:1(9Z)/20:3n6)
Homo sapiens, Harmonizome dataset HMDB Metabolites of Enzymes

Link: http://www.hmdb.ca/metabolites/HMDB52081
Set type: metabolite
Association: protein-metabolite associations by manual literature curation
Measurement: association by literature curation

Genes (34):
- DGAT1 (diacylglycerol O-acyltransferase 1)
- LPL (lipoprotein lipase)
- CES1 (carboxylesterase 1)
- APOA5 (apolipoprotein A5)
- DGAT2 (diacylglycerol O-acyltransferase 2)
- MGLL (monoglyceride lipase)
- LIPG (lipase G, endothelial type)
- CEL (carboxyl ester lipase)
- LIPC (lipase C, hepatic type)
- PNPLA3 (patatin like domain 3, 1-acylglycerol-3-phosphate O-acyltransferase)
- CPT2 (carnitine palmitoyltransferase 2)
- CPT1B (carnitine palmitoyltransferase 1B)
- LIPF (lipase F, gastric type)
- MOGAT1 (monoacylglycerol O-acyltransferase 1)
- APOE (apolipoprotein E)
- P4HB (prolyl 4-hydroxylase subunit beta)
- APOB (apolipoprotein B)
- LIPE (lipase E, hormone sensitive type)
- MOGAT3 (monoacylglycerol O-acyltransferase 3)
- CD36 (CD36 molecule (CD36 blood group))
- MOGAT2 (monoacylglycerol O-acyltransferase 2)
- PNPLA4 (patatin like domain 4, phospholipase and triacylglycerol lipase)
- PNLIP (pancreatic lipase)
- MTTP (microsomal triglyceride transfer protein)
- APOA1 (apolipoprotein A1)
- SLC27A1 (solute carrier family 27 member 1)
- CETP (cholesteryl ester transfer protein)
- APOA4 (apolipoprotein A4)
- CPT1A (carnitine palmitoyltransferase 1A)
- PNLIPRP1 (pancreatic lipase related protein 1)
- PLB1 (phospholipase B1)
- APOC3 (apolipoprotein C3)
- LIPA (lipase A, lysosomal acid type)
- PNLIPRP2 (pancreatic lipase related protein 2 (gene/pseudogene))
